Glutamate receptor ionotropic NMDA 2D (GluN2D)
Therapeutic Target Database, literature-reported target

Gene: GRIN2D
Synonyms: NR2D; NMDAR2D; N-methyl D-aspartate receptor subtype 2D; Glutamate receptor ionotropic, NMDA 2D; Glutamate [NMDA] receptor subunit epsilon-4; GluN2D; EB11
Function: Component of NMDA receptor complexes that function as heterotetrameric, ligand-gated ion channels with high calcium permeability and voltage-dependent sensitivity to magnesium. Channel activation requires binding of the neurotransmitter glutamate to the epsilon subunit, glycine binding to the zeta subunit, plus membrane depolarization to eliminate channel inhibition by Mg(2+). Sensitivity to glutamate and channel kinetics depend on the subunit composition.

Drugs by highest clinical status
Terminated: L-689560 (antagonist)
Investigative: QNZ 46 (modulator (allosteric modulator)); DQP-1105 (modulator (allosteric modulator)); N1-dansyl-spermine (blocker (channel blocker)); d-CCPene (antagonist); UBP141 (antagonist); LY233053 (antagonist); d-AP5 (antagonist); [3H]CPP (antagonist); 2-Methylamino-succinic acid(NMDA) (agonist); [3H]MDL105519 (antagonist); [3H]CGP39653 (antagonist); homoquinolinic acid (agonist); [3H]dizocilpine (blocker (channel blocker)); CGP61594 (antagonist); (RS)-(tetrazol-5-yl)glycine (agonist); [3H]CGS19755 (antagonist); L-aspartic acid (agonist); D-aspartic acid (agonist)
